PPARG (part 2 of 2)
Homo sapiens, Harmonizome dataset JASPAR Predicted Transcription Factor Targets

peroxisome proliferator-activated receptor gamma. This gene encodes a member of the peroxisome proliferator-activated receptor (PPAR) subfamily of nuclear receptors. PPARs form heterodimers with retinoid X receptors (RXRs) and these heterodimers regulate transcription of various genes. Three subtypes of PPARs are known: PPAR-alpha, PPAR-delta, and PPAR-gamma. The protein encoded by this gene is PPAR-gamma and is a regulator of adipocyte differentiation. Additionally, PPAR-gamma has been implicated in the pathology of numerous diseases including obesity, diabetes, atherosclerosis and cancer. Alternatively spliced transcript variants that encode different isoforms have been described. [provided by RefSeq, Jul 2008] (NCBI Entrez Gene Database, 5468)

Link: http://www.ncbi.nlm.nih.gov/gene/5468
Set type: transcription factor
Association: target gene-transcription factor associations predicted using known transcription factor binding site motifs
Measurement: association by computational motif search

Genes, continued:
MRPS9, MS4A10, MS4A12, MS4A3, MS4A4A, MS4A7, MSANTD1, MSANTD3, MSH2, MSH3, MSH6, MSLN, MSS51, MST1R, MT1A, MTARC2, MTCH2, MTCL1, MTERF4, MTFMT, MTFP1, MTHFR, MTMR11, MTO1, MTRF1L,
MTSS1, MTX2, MTX3, MUC1, MUC20, MUC5B, MUSK, MVB12A, MXD3, MXI1, MXRA5, MXRA7, MYADM, MYBPC1, MYCBPAP, MYCN, MYG1, MYH13, MYL1, MYL6, MYL7, MYMK, MYO19, MYO1B, MYO1C,
MYO1F, MYO3B, MYO7B, MYOZ1, MYPOP, MZB1, MZT2B, N4BP2L2, NAA10, NAA60, NAALADL2, NABP2, NACA, NAMPT, NANOG, NANOGNB, NANOS1, NANOS2, NANS, NAP1L3, NAPA, NAPG, NAPSA, NARF, NAT16,
NAXE, NBAS, NBL1, NBPF14, NBR1, NCALD, NCAM1, NCAN, NCAPH, NCF2, NCOA3, NCOA7, NCR3, NDC1, NDE1, NDST3, NDUFA12, NDUFA2, NDUFA6, NDUFC1, NDUFS7, NDUFV1, NEBL, NECAB2, NECAP2,
NEDD9, NEIL2, NEK4, NEK7, NELFA, NELFB, NELFCD, NEMP1, NEU1, NEURL4, NEXN, NFAT5, NFATC2, NFATC2IP, NFE2, NFIA, NFKBIB, NFU1, NFYB, NGRN, NHP2, NHS, NHSL3, NICOL1, NIF3L1,
NIPA1, NIPA2, NIPSNAP2, NIT1, NKAPD1, NKIRAS2, NKRF, NKX2-5, NLRC3, NLRP12, NLRP2, NLRP3, NLRP7, NLRP9, NMB, NME4, NMNAT1, NMNAT2, NMRK2, NODAL, NOL10, NOL12, NOL3, NOM1, NOMO2,
NOMO3, NOS1, NOTCH3, NOTO, NOX3, NOX4, NOX5, NOXA1, NPEPL1, NPEPPS, NPFF, NPHS1, NPLOC4, NPR3, NPRL2, NPRL3, NPS, NPW, NQO1, NQO2, NR1D1, NR1H3, NR1I3, NR2C1, NR5A2,
NRBP1, NREP, NRG1, NRIP3, NRP1, NRROS, NRXN2, NSD2, NSF, NSG2, NSMCE2, NSUN4, NSUN5, NT5C, NT5C3A, NTHL1, NTM, NTN4, NTSR2, NUBPL, NUDT10, NUDT3, NUDT9, NUP214, NUP43,
NUP85, NUP88, NUP98, NUPR1, NUTM1, NUTM2A, NUTM2F, NUTM2G, NVL, NWD1, NXNL1, OAS2, OASL, OAZ3, OCEL1, OCLM, ODAD2, ODAD4, ODF1, ODF2, OGDH, OIT3, OLFM2, OLFML1, OMD,
OPN4, OPRPN, OR10W1, OR2C3, OR4K1, OR51I1, OR52A4P, OR52B4, OR52D1, OR9Q1, ORAI2, ORC5, ORC6, ORMDL3, OS9, OSBP, OSBPL11, OSBPL7, OSBPL9, OSCP1, OSGIN2, OSTC, OTOF, OTOR, OTUB1,
OXCT1, OXCT2, OXGR1, OXR1, OXT, P2RY6, P2RY8, P3H2, PABIR2, PABIR3, PABPN1, PABPN1L, PACSIN1, PACSIN2, PAGE1, PAK6, PALLD, PALM2AKAP2, PALS1, PAM, PAN2, PAN3, PANK3, PAPPA2, PAQR3,
PAQR8, PARK7, PARL, PARM1, PARP12, PARP9, PARVB, PATE1, PATZ1, PCDH11X, PCDH19, PCDHA12, PCDHA9, PCDHB13, PCDHB7, PCED1B, PCF11, PCGF1, PCGF6, PCK1, PCLO, PCNA, PCSK2, PDCD2L, PDCL,
PDCL2, PDCL3, PDE11A, PDE1C, PDE2A, PDE4D, PDE4DIP, PDE5A, PDE6A, PDK2, PDLIM5, PDLIM7, PDP2, PDXK, PDZD2, PDZD4, PDZK1, PDZK1IP1, PDZRN3, PEBP1, PEG3, PEX1, PEX11G, PEX16, PEX5,
PFAS, PFKFB4, PGA3, PGA4, PGA5, PGAP2, PGAP3, PGGHG, PGK1, PGK2, PGLYRP1, PGLYRP2, PGLYRP4, PGM3, PGPEP1L, PGS1, PHACTR4, PHB2, PHC1, PHF11, PHKA1, PHKG1, PHKG2, PHOSPHO1, PI4K2A,
PIDD1, PIGB, PIGC, PIGH, PIGT, PIGU, PIGV, PIGW, PIGX, PIK3CD, PIK3IP1, PIK3R2, PIK3R4, PIM2, PIP4K2A, PIP4P2, PIP5K1A, PIRT, PITPNA, PITX2, PITX3, PKD1L1-AS1, PKIG, PKLR, PKN1,
PKN3, PKP1, PKP3, PLA2G10, PLA2G12B, PLA2G3, PLA2G4B, PLA2G6, PLA2R1, PLAC1, PLAU, PLAUR, PLBD2, PLCB4, PLCE1, PLCG1, PLCH1, PLCXD1, PLEKHA4, PLEKHB1, PLEKHG4, PLET1, PLG, PLIN3, PLIN5,
PLOD3, PLS1, PLSCR3, PLXNA3, PLXNC1, PMM1, PMS2, PMVK, PNCK, PNKD, PNMA5, PNPLA2, PNPLA6, PNRC1, POC1A, POC5, PODNL1, POGLUT1, POGZ, POLD3, POLDIP3, POLE2, POLG2, POLQ, POLR1B,
POLR2B, POLR2K, POLR3A, POLR3F, POM121C, POMGNT2, POP5, POR, POT1, POU4F1, POU6F1, PPARD, PPARGC1B, PPEF1, PPFIA1, PPIF, PPIL2, PPM1A, PPM1G, PPM1J, PPM1M, PPP1R12A, PPP1R12C, PPP1R13L, PPP1R14B,
PPP1R15A, PPP1R21, PPP1R35, PPP2R1A, PPP2R1B, PPP2R5C, PPP3CB, PPP6C, PPP6R3, PPTC7, PRAMEF1, PRAMEF14, PRAMEF19, PRAMEF20, PRCC, PRDM5, PRDX1, PRDX3, PRELID3A, PRH2, PRICKLE1, PRKACA, PRKAG2, PRKN, PRM1,
PRM2, PRMT3, PRMT5, PRNP, PROC, PRODH2, PROS1, PROSER2, PRPS1, PRPSAP1, PRPSAP2, PRR14, PRR14L, PRR16, PRR19, PRR32, PRR5, PRR5L, PRRC2A, PRRC2B, PRRT3, PRRX2, PRSS21, PRSS27, PRSS3,
PRSS57, PRXL2B, PSAP, PSAT1, PSD3, PSEN1, PSKH1, PSMA4, PSMA5, PSMA8, PSMB11, PSMB5, PSMB6, PSMD1, PSMD13, PSMD8, PSME2, PSMF1, PSMG3, PSPH, PSRC1, PSTPIP2, PTBP1, PTBP2, PTBP3,
PTCH1, PTDSS2, PTEN, PTER, PTGES3, PTH1R, PTH2, PTK2B, PTK6, PTK7, PTP4A2, PTPMT1, PTPN18, PTPN20, PTPRD, PTPRE, PTPRF, PTPRN, PTPRR, PTPRT, PTPRU, PTX3, PUM3, PURA, PUS3,
PUS7, PUS7L, PXMP2, PXN, PYCR1, PYGM, PYGO2, PYM1, QNG1, QPCTL, QPRT, QRICH1, QRICH2, RAB11A, RAB11B, RAB20, RAB29, RAB2B, RAB30, RAB31, RAB39A, RAB3A, RAB3GAP2, RAB41, RAB42,
RAB4B, RAB5C, RAB5IF, RAB8A, RABAC1, RABEP1, RABEPK, RABL2A, RABL2B, RAC1, RACK1, RAD51, RAD54B, RAD9A, RAF1, RAI14, RALGPS1, RALY, RANBP1, RANBP6, RANGAP1, RANGRF, RAP1GAP2, RAPGEF3, RAPGEF5,
RARRES1, RARS1, RASA1, RASA4, RASAL1, RASAL2, RASAL3, RASGRP3, RASGRP4, RASL12, RASSF1, RASSF5, RAX2, RBBP4, RBBP7, RBL2, RBM11, RBM12, RBM14, RBM14-RBM4, RBM22, RBM27, RBM39, RBM41, RBM44,
RBM46, RBM5, RBM6, RBP3, RBP7, RBX1, RC3H1, RCBTB1, RCBTB2, RCC1, RCN1, RCN3, RDH11, RDH12, RDH13, RDH5, RDM1, REDIC1, REG1A, RELA, REPS2, RER1, RERE, RETREG3, REXO1L1P,
REXO1L2P, RFLNB, RFX6, RFXANK, RGL2, RGL3, RGR, RGS10, RGS11, RGS16, RGS18, RGS19, RGS2, RHBDD1, RHBDF2, RHBDL2, RHCG, RHOV, RHPN2, RIF1, RIMS3, RIOX1, RIOX2, RIPK2, RIPPLY1,
RIT1, RITA1, RLIG1, RLIM, RLN1, RNASE1, RNASEH2C, RNASEL, RNF10, RNF103, RNF103-CHMP3, RNF113B, RNF125, RNF126, RNF13, RNF138, RNF14, RNF145, RNF168, RNF185, RNF207, RNF214, RNF216, RNF24, RNF39,
RNF4, RNF41, RNF8, RNH1, RNPC3, ROPN1L, RORC, RP2, RPA1, RPA2, RPAIN, RPAP1, RPGR, RPH3A, RPIA, RPL10A, RPL13, RPL14, RPL18A, RPL19, RPL24, RPL26, RPL29, RPL3, RPL31,
RPL35A, RPL36A, RPL36AL, RPL39L, RPL4, RPL6, RPL7L1, RPL8, RPLP0, RPN1, RPP38, RPS10, RPS10-NUDT3, RPS11, RPS14, RPS15, RPS16, RPS19, RPS21, RPS24, RPS25, RPS26, RPS27, RPS27L, RPS3,
RPS4Y1, RPS6KA5, RPS6KB2, RPSA, RPTOR, RRAGD, RRAS2, RRH, RRM2B, RRP1, RS1, RSPH10B, RSPH10B2, RSPO4, RSRC2, RTBDN, RTEL1, RTF2, RTL3, RTL8B, RTN1, RTN3, RUFY3, RUSC2, RUSF1,
RWDD4, RYK, RYR1, S100A3, S100A8, S100B, S100PBP, SAA1, SAA4, SAMD13, SAMD14, SAMD8, SAMD9L, SAMHD1, SANBR, SARDH, SAT2, SATB1, SATB2, SBF1, SCAF8, SCAMP4, SCAMP5, SCAND1, SCARF1,
SCD, SCG3, SCGB2A1, SCHIP1, SCIMP, SCN2A, SCN2B, SCNM1, SCNN1B, SCP2, SDC1, SDCBP2, SDHAF1, SDHB, SEC11C, SEC14L1, SEC22C, SEC23A, SEC24A, SEC31B, SECTM1, SEL1L, SEL1L2, SEL1L3, SELE,
SELENBP1, SELENON, SELENOP, SELENOS, SELENOV, SELENOW, SELPLG, SEMA4A, SEMA6B, SERF2, SERINC1, SERINC5, SERPINA10, SERPINB6, SERPINB7, SERPINC1, SERPINE2, SERPINF1, SERPINH1, SET, SETBP1, SETDB2, SF1, SF3B1, SFN,
SFPQ, SFRP1, SFTPB, SFXN1, SGK1, SGK2, SGSM3, SH2B1, SH2D5, SH2D6, SH3BP2, SH3GLB2, SH3KBP1, SH3RF2, SHC1, SHC3, SHFL, SHH, SHMT1, SHMT2, SHQ1, SHROOM1, SIAH1, SIGLEC10, SIGLEC11,
SIGLEC14, SINHCAF, SIPA1, SIPA1L1, SIRT4, SIT1, SKA2, SKA3, SKIL, SKP2, SLC10A1, SLC11A2, SLC12A1, SLC12A4, SLC12A5, SLC12A6, SLC13A3, SLC13A4, SLC14A1, SLC15A2, SLC16A13, SLC16A5, SLC16A9, SLC19A3, SLC1A3,
SLC22A3, SLC22A6, SLC23A1, SLC23A3, SLC24A5, SLC25A15, SLC25A16, SLC25A26, SLC25A3, SLC25A30, SLC25A41, SLC26A1, SLC26A6, SLC28A3, SLC29A2, SLC2A1, SLC2A11, SLC2A4, SLC2A5, SLC2A6, SLC2A8, SLC30A5, SLC30A6, SLC30A7, SLC33A1,
SLC35A1, SLC35C1, SLC35F2, SLC35G1, SLC35G5, SLC35G6, SLC36A2, SLC37A4, SLC38A11, SLC38A7, SLC39A12, SLC39A3, SLC39A5, SLC43A1, SLC44A1, SLC45A3, SLC4A4, SLC4A8, SLC51A, SLC51B, SLC52A1, SLC60A2, SLC61A1, SLC67A1, SLC6A13,
SLC6A16, SLC71A2, SLC7A13, SLC7A3, SLC7A4, SLC7A6OS, SLC7A7, SLC9A1, SLC9C1, SLTM, SLX4, SMAD3, SMAD5, SMAD9, SMARCAL1, SMARCC1, SMARCD3, SMG6, SMG9, SMN1, SMN2, SMOX, SMPD1, SMPD3, SMR3A,
SMUG1, SMYD1, SNAP23, SNF8, SNIP1, SNRNP70, SNRPA, SNRPB, SNRPC, SNRPE, SNTB1, SNU13, SNX1, SNX11, SNX13, SNX15, SNX16, SNX27, SNX29, SNX6, SNX9, SOBP, SOD3, SON, SORBS2,
SORBS3, SOX2, SOX30, SP7, SPACA4, SPACA5, SPAG9, SPANXA1, SPARCL1, SPART, SPAST, SPATA4, SPATA45, SPC24, SPCS2, SPECC1L, SPEF1, SPEM2, SPEN, SPESP1, SPHK2, SPIN3, SPINK4, SPINK6, SPINT1,
SPMIP5, SPN, SPNS1, SPNS3, SPOP, SPOPL, SPOUT1, SPPL2B, SPRR1A, SPRR2A, SPRR2E, SPRR2F, SPRYD4, SPRYD7, SPTAN1, SPTBN2, SPTBN5, SPTLC1, SRARP, SRBD1, SREBF1, SRI, SRP72, SRP9, SRPX2,
SRRM5, SRRT, SRSF3, SRSF5, SRSF7, SS18L2, SSH1, SSPN, SSR2, SSTR1, ST18, ST6GAL1, ST6GAL2, ST6GALNAC6, ST8SIA3, STAC3, STAG3L1, STAG3L4, STAT4, STAT5A, STAU1, STEAP3, STEEP1, STIL, STING1,
STK3, STON1-GTF2A1L, STPG1, STPG4, STRADA, STRC, STX12, STX1B, STX8, STXBP6, SUGP2, SULT1A4, SULT1B1, SUMO1, SUN1, SUPT6H, SUPV3L1, SURF1, SUSD2, SUSD4, SYAP1, SYBU, SYCP3, SYF2, SYMPK,
SYN3, SYNE2, SYNE3, SYNGR2, SYNJ2BP, SYNJ2BP-COX16, SYNPO2L, SYP, SYPL1, SYS1, SYT11, SYT2, SYT3, SYT6, SYT8, SYTL1, SZRD1, TAB1, TACC1, TACC2, TACO1, TACSTD2, TAF1B, TAF1C, TAF2,
TAF4B, TAF5, TAF7, TAGAP, TAGLN3, TARDBP, TARM1, TARP, TARS1, TARS2, TAS2R1, TAS2R7, TASOR, TATDN2, TATDN3, TAX1BP3, TBATA, TBC1D10A, TBC1D12, TBC1D15, TBC1D7, TBC1D8B, TBC1D9B, TBCCD1, TBL2,
TBX6, TCAF1, TCAF2, TCEA2, TCEAL4, TCEANC, TCERG1, TCF19, TCHP, TCL1A, TCP11, TCP11L1, TDG, TECR, TEDC1, TEF, TEFM, TENT5B, TENT5D, TERB2, TERF1, TERF2, TESMIN, TET2, TEX101,
TEX12, TEX264, TEX38, TEX44, TFCP2, TFE3, TFPT, TGFB1I1, TGFB2, TGIF1, TGM1, THADA, THAP1, THAP11, THBS4, THEMIS2, THNSL2, THOC2, THOC6, THRAP3, THTPA, TIA1, TIAL1, TIE1, TIMD4,
TIMM10, TIMM13, TIMM23, TIMM29, TIMM8A, TIMP2, TIMP3, TIMP4, TIPE1, TIPE2, TIPRL, TJAP1, TJP2, TK1, TKTL1, TKTL2, TLCD1, TLDC2, TLE2, TLE4, TLE5, TLE6, TLK1, TLR10, TLR6,
TLX3, TM4SF18, TMC1, TMC4, TMC5, TMC7, TMCC1, TMED1, TMED2, TMED3, TMED6, TMED7, TMED7-TICAM2, TMEM102, TMEM107, TMEM119, TMEM120B, TMEM134, TMEM143, TMEM14A, TMEM150A, TMEM160, TMEM164, TMEM179B, TMEM18,
TMEM184A, TMEM190, TMEM196, TMEM201, TMEM205, TMEM212, TMEM214, TMEM216, TMEM219, TMEM223, TMEM233, TMEM235, TMEM236, TMEM244, TMEM255A, TMEM259, TMEM33, TMEM37, TMEM38B, TMEM39B, TMEM44, TMEM54, TMEM59, TMEM61, TMEM82,
TMEM8B, TMEM91, TMIGD2, TMOD1, TMOD3, TMPO, TMPRSS2, TMUB2, TMX1, TNF, TNFAIP8L2-SCNM1, TNFRSF10A, TNFRSF11B, TNFRSF13C, TNFRSF17, TNFRSF18, TNFRSF6B, TNFSF10, TNFSF14, TNFSF4, TNIP2, TNIP3, TNN, TNPO2, TNS2,
TNXB, TOM1L1, TOM1L2, TOMM20L, TOMM40, TOMM40L, TONSL, TOP1MT, TOP3B, TOP6BL, TOPBP1, TOR1A, TOR1AIP2, TOR1B, TOR3A, TP53, TP53AIP1, TP53BP2, TP53INP2, TPBG, TPD52, TPD52L2, TPM3, TPR, TPST1,
TPST2, TPT1, TPTE2, TRAF3IP2, TRAF3IP3, TRAFD1, TRAIP, TRAPPC14, TRAPPC3, TRAPPC4, TRAPPC9, TREML4, TRIB2, TRIB3, TRIM13, TRIM17, TRIM26, TRIM36, TRIM38, TRIM40, TRIM47, TRIM58, TRIM59, TRIOBP, TRIP10,
TRIT1, TRMT2B, TRNAU1AP, TRNP1, TRNT1, TRPM1, TRPM7, TRPT1, TRPV1, TRPV2, TRUB1, TSC2, TSGA10IP, TSLIG3C, TSPAN1, TSPAN15, TSPAN4, TSPO, TSPO2, TSPY2, TSR2, TSR3, TSSC4, TSSK4, TTBK1,
TTC1, TTC17, TTC19, TTC23L, TTC24, TTC27, TTC33, TTC39A, TTC4, TTLL4, TUBA3D, TUBA3E, TUBA4A, TUBAL3, TULP2, TUSC1, TUSC2, TUSC3, TUT7, TXLNG, TXLNGY, TXN2, TXNL4A, TYK2, TYMS,
TYROBP, TYW1, TYW3, UBA1, UBA52, UBA7, UBB, UBE2D1, UBE2D4, UBE2E3, UBE2F, UBE2NL, UBE2O, UBE2Q2, UBE2R2, UBE2T, UBE2V1, UBE2V2, UBE2Z, UBL4B, UBR5, UBR7, UBTF, UBXN1, UBXN11,
UBXN4, UCHL5, UCK1, UCP2, UFC1, UFD1, UFSP2, UGCG, UGDH, UGT1A1, UMPS, UNC119B, UNC13B, UNC45A, UNC80, UNC93B1, UNKL, UPF2, UPF3B, UPK2, UPK3B, UPP1, UPP2, UQCC1, UQCR10,
UQCR11, URI1, URM1, USE1, USH2A, USHBP1, USP16, USP18, USP2, USP25, USP27X, USP29, USP30, USP33, USP39, USP42, USP44, USP48, USP49, USP6NL, UTP11, UTP14A, UTP14C, UTP4, UTS2,
UVRAG, VAMP7, VAMP8, VANGL1, VARS1, VAT1, VAX1, VCL, VCPIP1, VDAC1, VDAC3, VDR, VEGFB, VHL, VIL1, VIT, VKORC1, VKORC1L1, VMO1, VMP1, VNN2, VPS11, VPS13D, VPS25, VPS33B,
VPS35L, VPS37B, VPS4A, VPS4B, VPS72, VSIG10, VWCE, WARS1, WAS, WASF2, WASHC2A, WASHC3, WBP1L, WBP2, WDFY2, WDPCP, WDR18, WDR20, WDR24, WDR31, WDR38, WDR43, WDR45, WDR45B, WDR47,
WDR5, WDR54, WDR62, WDR70, WDR76, WDR81, WDR82, WDR83, WDR86, WDR93, WDSUB1, WFDC12, WFDC8, WIPI2, WNT16, WNT8A, WSCD2, WT1, WWP2, XAB2, XAGE1B, XAGE2, XAGE3, XAGE5, XDH,
XG, XIRP1, XKR8, XPO4, XPO5, XRCC1, YARS1, YBEY, YBX2, YEATS2, YIF1B, YIPF2, YIPF5, YJU2, YPEL2, YTHDF2, YWHAB, YWHAE, YWHAG, ZAN, ZAR1L, ZBED11, ZBED4, ZBED8L, ZBTB12,
ZBTB3, ZBTB40, ZBTB46, ZBTB6, ZBTB8A, ZC3H11D, ZC3H12B, ZC3H14, ZC3H4, ZC3H6, ZC3HC1, ZC4H2, ZCCHC3, ZCRB1, ZCWPW2, ZDBF2, ZDHHC11, ZDHHC21, ZFAND2B, ZFAND3, ZFAT, ZFHX2, ZFP1, ZFP2, ZFP3,
ZFP37, ZFP57, ZFP62, ZFP90, ZFX, ZFYVE1, ZFYVE21, ZFYVE26, ZGPAT, ZIC4, ZIM2, ZIM3, ZKSCAN5, ZMAT5, ZMIZ2, ZMYM6, ZMYND19, ZNF106, ZNF112, ZNF12, ZNF121, ZNF134, ZNF136, ZNF138, ZNF146,
ZNF148, ZNF155, ZNF157, ZNF17, ZNF175, ZNF181, ZNF182, ZNF184, ZNF195, ZNF197, ZNF2, ZNF200, ZNF205, ZNF207, ZNF208, ZNF213, ZNF219, ZNF22-AS1, ZNF221, ZNF222, ZNF223, ZNF224, ZNF225, ZNF226, ZNF227,
ZNF230, ZNF234, ZNF235, ZNF239, ZNF248, ZNF253, ZNF256, ZNF257, ZNF273, ZNF274, ZNF276, ZNF282, ZNF286B, ZNF296, ZNF302, ZNF320, ZNF324, ZNF329, ZNF331, ZNF334, ZNF337, ZNF34, ZNF365, ZNF37A, ZNF382,
ZNF385A, ZNF398, ZNF410, ZNF418, ZNF420, ZNF425, ZNF436, ZNF45, ZNF451, ZNF454, ZNF460, ZNF471, ZNF473, ZNF480, ZNF492, ZNF493, ZNF497, ZNF500, ZNF506, ZNF526, ZNF551, ZNF555, ZNF556, ZNF564, ZNF566,
ZNF57, ZNF570, ZNF573, ZNF575, ZNF580, ZNF586, ZNF587, ZNF593, ZNF596, ZNF605, ZNF610, ZNF624, ZNF628, ZNF638, ZNF641, ZNF668, ZNF670, ZNF682, ZNF683, ZNF687, ZNF688, ZNF69, ZNF695, ZNF707, ZNF716,
ZNF726, ZNF749, ZNF763, ZNF77, ZNF774, ZNF784, ZNF789, ZNF79, ZNF799, ZNF814, ZNF821, ZNF837, ZNF84, ZNF843, ZNF85, ZNF90, ZNF91, ZNRF4, ZRANB1, ZRANB2, ZSCAN2, ZSCAN22, ZSCAN25, ZSCAN4, ZWILCH
